# MHC class II protein binding

Organism: Homo sapiens
Source: Gene Ontology annotations
Aspect: molecular function
Evidence codes: IBA biological aspect of ancestor; IDA direct assay; IEA electronic annotation; IPI physical interaction; ISS sequence or structural similarity; NAS non-traceable author statement

Binding to a major histocompatibility complex class II molecule; a set of molecules displayed on cell surfaces that are responsible for lymphocyte recognition and antigen presentation.

Genes annotated directly (6):
- CD4 (CD4 molecule): enables, IDA PMID:11535811; IPI with CD74, HLA-DRB1 PMID:24942581; IDA PMID:2823150; NAS PMID:8512039
- CD74 (CD74 molecule): enables, NAS PMID:10981873; IEA; ISS; IBA
- CD81 (CD81 molecule): enables, IDA PMID:8409388
- COL2A1 (collagen type II alpha 1 chain): enables, IPI with HLA-DRA, HLA-DRB1 PMID:9354468
- FCRL6 (Fc receptor like 6): enables, IDA PMID:20519654
- LAG3 (lymphocyte activating 3): enables, IDA PMID:32920841; IDA PMID:35761082; IDA PMID:38483996; IDA PMID:40101708; 2 more

Identifier: GO:0042289
Synonyms: major histocompatibility complex class II binding
Parent terms: is a MHC protein binding
Child terms with annotated genes: MHC class II protein binding, via antigen binding groove (1)
